# telomere maintenance via telomere trimming

Organism: Gallus gallus
Source: Gene Ontology annotations
Aspect: biological process
Evidence codes: IEA electronic annotation

A process that contributes to the maintenance of proper telomeric length and structure via the activation of telomere shortening pathways that compensate telomerase-dependent excessive telomere elongation. Telomere attrition is mediated by a mechanism which involves the generation of single-stranded C-rich telomeric DNA, and the formation and removal of double-stranded telomeric circular DNA (T-circles). Telomere trimming is an independent pathway to recombination-mediated telomere elongation and the well-documented gradual telomere attrition that accompanies cellular replication.

Genes annotated directly (2):
- NBN (nibrin): involved in, IEA
- XRCC3 (X-ray repair cross complementing 3): involved in, IEA

Further genes annotated to more specific terms (1):
SLX4

Identifier: GO:0090737
Parent terms: is a telomere maintenance
Child terms with annotated genes: t-circle formation (3)
